# PMC4196925-pone.0109760.s005.xlsx-Supp Table 1 Genes In Immune mo-NFATC3 Mod NFATC3

Organism: Homo sapiens
Source: Enrichr library Rummagene transcription factors
Set type: gene sets mined from supplementary tables of open-access papers
Resource: https://rummagene.com/

Genes (83):
KRR1 GRM2 SLFN12L KLHDC4 NAP1L5 ARL4C RUNX3 TSEN54 FKBP11 ITPRIPL1 CCNT1 ATP8A1 CNOT6L PDE4D ZBTB44 CRACR2A UBR1 PCNT STARD9 NAPB PTCH1 DCAF5 TOX EIF5A2 CACNA2D2
B3GLCT PTPN4 SLC41A1 AUTS2 EDRF1 CC2D1B MAPKBP1 KLF12 OSBPL7 MNDA AHDC1 ATM PLCXD2 SBF1 ZBTB1 RHEBL1 ARAP2 ZNF831 DDHD1 CNNM3 PLA2G6 PDP2 MAGEE1 PYHIN1 TET1
SLFN12 KLHL11 ARHGEF9 ZAP70 CCDC88C ZNF142 CARD11 DMPK KAT6B HLCS BRWD1 CDAN1 PLEKHA1 ZNF827 ZNF853 OSBPL3 ST6GALNAC6 TRAPPC10 VPS13A NLRC3 MDC1 GOLGA4 NFATC3 NFATC2 CPLANE1
OTUD7B CBLB ARIH2 MLLT6 DENND4C FAM169A DMWD ABCB1

Study: PMC4196925
